ut3
Caenorhabditis elegans, WormBase anatomy annotations

uterine toroidal epithelial cell.

Identifier: WBbt:0006787
Parent terms: is a uterine toroidal epithelial cell
Child terms with annotated genes: ut3 anterior (1); ut3 posterior (1)

Genes expressed here (3):
- sca-1 (Calcium-transporting ATPase): WBPaper00004979
- ceh-63 (Homeobox protein ceh-63): WBPaper00040555 | enriched, WBPaper00065841
- itr-1 (Inositol 1,4,5-trisphosphate receptor itr-1): WBPaper00003693 | enriched, WBPaper00065841

Genes expressed here: enriched, WBPaper00065841 (198):
C02F12.5, F07G6.10, F27D9.12, sth-1, anp-1, dbd-10, Y116F11B.17, M02D8.2, ule-5, ZK1290.10, H01G02.1, C33G8.2, D2096.5, pin-2, T19E7.6, C14A4.7, mlp-1, C15A11.4, ugt-49, F47E1.4, C06A12.3, nep-14, F55D12.2, flor-1, ttr-3,
C36B1.6, nspe-4, C48B4.8, xtr-1, T28C12.6, D1086.10, C10A4.4, K04G2.9, swm-1, F53A9.6, dhs-21, clec-97, F27D9.13, W05B10.3, F54F7.9, fipr-29, crb-3, E04F6.8, C09G9.8, T25D3.3, C08F11.12, F59A6.12, clc-15, C10G8.4, F58D5.2,
ZK813.2, rhy-1, Y113G7B.14, D2096.13, C04C11.1, F22B5.6, ttr-45, ttr-8, ule-1, cpi-1, C46C2.5, R11H6.4, C27A7.3, Y66A7A.7, F54F7.3, mnm-2, nssp-41, srm-3, ule-4, C10C5.4, W02D9.2, ZK930.2, nex-3, W01A8.8, K02B7.3,
F30A10.14, F30A10.11, Y71H2AM.12, Y106G6D.8, Y36E3A.2, C16B8.3, col-116, C10C5.3, nas-5, R02D5.3, K10C2.8, C48E7.1, pals-31, ugt-4, F17E9.2, ugt-31, spex-3, acp-1, D1086.18, K07A1.6, lim-6, chpf-1, Y39H10B.2, D1086.7, linc-21,
sox-2, Y79H2A.2, F35E12.6, C17H12.11, C08A9.10, Y45F10C.4, C51E3.6, K09A9.8, ZC412.10, C10B5.3, scl-18, H09G03.1, pat-12, F08F1.4, ifb-1, F25H5.8, F54F7.14, pes-8, ZK795.6, K10C2.7, K10C2.14, pgp-11, ugt-24, F17H10.2, Y45F10C.2,
zig-9, C18E9.9, Y51H7C.13, K11D12.13, C18B2.5, C54F6.5, nac-2, F14F7.7, F56C9.8, F43D2.6, nep-4, ttr-51, F14F7.5, vab-23, K08D8.6, ttr-2, linc-41, ifa-4, sto-1, nhr-69, F47B10.5, W03G11.2, mlck-1, nlp-40, clc-1,
H29C22.1, D2007.1, ttr-34, ule-2, F43G6.4, cest-4, F26E4.2, lim-8, nhr-76, ZK669.2, mlc-7, pes-23, ZK899.2, T25B2.2, F17E9.3, linc-19, K07A1.13, Y51H7C.1, stha-3, ZK813.3, spin-1, Y57E12B.10, F09E10.1, Y25C1A.14, F49H12.7,
D1086.19, F27D9.7, C41G11.1, Y37A1A.3, nhr-210, tyr-2, F35E12.4, pals-34, lips-16, C10A4.9, F10E9.12, F23F1.6, B0416.11, ttr-32, F49E12.8, ttr-15, pept-2, F55C10.5, ZC513.7, T08D10.3, F31D5.1, C30G7.4, F30A10.13

Further genes annotated to more specific terms (1):
ina-1
